# Acenaphthenequinone

Organism: Homo sapiens
Source: DSigDB
Evidence: PubChem bioassay activity

Targets (11):
- AHR (aryl hydrocarbon receptor): AhR Potency (uM) 24.3118 uM
- DRD3 (dopamine receptor D3)
- CXCR6 (C-X-C motif chemokine receptor 6)
- NR1H4 (nuclear receptor subfamily 1 group H member 4)
- MRGPRX1 (MAS related GPR family member X1)
- GSTO1 (glutathione S-transferase omega 1)
- HCRTR1 (hypocretin receptor 1)
- TDP1 (tyrosyl-DNA phosphodiesterase 1): Potency 0.5805 uM; Potency 0.6513 uM
- APLNR (apelin receptor)
- GPR183 (G protein-coupled receptor 183)
- CCR6 (C-C motif chemokine receptor 6)
